# N-acetylglucosamine transmembrane transporter activity

Organism: Rattus norvegicus
Source: Gene Ontology annotations
Aspect: molecular function
Evidence codes: ISO sequence orthology

Enables the transfer of N-acetylglucosamine from one side of a membrane to the other. The D isomer of N-acetylglucosamine is a common structural unit of glycoproteins in plants, bacteria and animals; it is often the terminal sugar of an oligosaccharide group of a glycoprotein.

Genes annotated directly (1):
- Unc93a (unc-93 homolog A): enables, ISO

Identifier: GO:0015572
Synonyms: D-GlcNAc transmembrane transporter activity; N-acetyl-D-glucosamine transmembrane transporter activity; N-acetylchitosamine transmembrane transporter activity
Parent terms: is a carbohydrate derivative transmembrane transporter activity
